# creatine biosynthetic process

Organism: Danio rerio
Source: Gene Ontology annotations
Aspect: biological process
Evidence codes: IBA biological aspect of ancestor; IEA electronic annotation

The chemical reactions and pathways resulting in the formation of creatine, N-[amino(imino)methyl]-N-methylglycine. Creatine is formed by a process beginning with amidino group transfer from L-arginine to glycine to form guanidinoacetate, followed by methyl group transfer from S-adenosyl-L-methionine to guanidinoacetate; it is then is phosphorylated to form a pool that stores high energy phosphate for the replenishment of ATP during periods of high, or fluctuating energy demand. In animals, most creatine is transported to and used in muscle.

Genes annotated directly (2):
- gatm (glycine amidinotransferase (L-arginine:glycine amidinotransferase)): involved in, IBA; IEA
- gamt (guanidinoacetate N-methyltransferase): involved in, IBA; IEA

Identifier: GO:0006601
Synonyms: creatine anabolism; creatine biosynthesis; creatine formation; creatine synthesis
Parent terms: is a creatine metabolic process; is a modified amino acid biosynthetic process; is a monocarboxylic acid biosynthetic process
